mesenchymal to epithelial transition involved in metanephric renal vesicle formation
Bos taurus, Gene Ontology annotations

A transition where a mesenchymal cell establishes apical/basolateral polarity,forms intercellular adhesive junctions, synthesizes basement membrane components and becomes an epithelial cell that will contribute to the shaping of the metanephric renal vesicle.

Identifier: GO:0072285
Parent terms: is a mesenchymal to epithelial transition involved in metanephros morphogenesis; part of metanephric renal vesicle formation
Aspect: biological process
Evidence codes: IEA electronic annotation

Genes annotated directly (1):
- SMO (smoothened, frizzled class receptor): involved in, IEA
